GO term: negative regulation of Rac protein signal transduction
Species: Mus musculus
Database: Gene Ontology annotations
Description: Any process that stops, prevents, or reduces the frequency, rate or extent of Rac protein signal transduction.
Identifier: GO:0035021
Synonyms: down regulation of Rac protein signal transduction; down-regulation of Rac protein signal transduction; downregulation of Rac protein signal transduction
Parent terms: is a regulation of Rac protein signal transduction; is a negative regulation of small GTPase mediated signal transduction
Regulates: negatively regulates Rac protein signal transduction
Aspect: biological process
Evidence codes: IBA biological aspect of ancestor; IDA direct assay; IGI genetic interaction; IMP mutant phenotype

Genes annotated directly (5):
- Stmn3 (stathmin-like 3): involved in, IDA PMID:17135267
- Arhgap24 (Rho GTPase activating protein 24): acts upstream of or within, IMP (negatively regulates Rac protein signal transduction) PMID:21911940 | involved in, IBA
- Arhgap44 (Rho GTPase activating protein 44): involved in, IMP (occurs in dendritic spine; occurs in hippocampal neuron; part of regulation of dendritic spine morphogenesis) PMID:24352656; IBA
- Arap3 (ArfGAP with RhoGAP domain, ankyrin repeat and PH domain 3): acts upstream of or within, IDA PMID:15546919
- Nf1 (neurofibromin 1): acts upstream of or within, IGI with Kras (negatively regulates Rac protein signal transduction) PMID:15665300
